Organism: Homo sapiens
Source: ChEA3 tissue library, brain
Content: genes co-expressed with the factor in samples of this tissue

Co-expressed genes (300):
DEFB118, TRIM51HP, SLC13A2, RP11-3K24.2, AGGF1P3, PRDX3P2, RPL21P6, RP11-159H10.4, HMGB1P27, USB1, RP3-469D22.1, GYS2, PPIAL4A, TTL, SIGLEC1, UTP4, PPIAL4C, SIGLEC16, FTLP14, STIP1, SNRPEP4, GHDC, HNRNPCP4, AC009065.1, ILF2P1,
FAM86MP, RP11-439L8.2, NEDD8, NPM1P51, RP1-199J3.5, TXNP3, SVIL2P, RTCB, AC007041.2, ADAM18, VAMP3, GS1-124K5.12, C14orf119, DPYSL2, PEX39, ACTL11P, BCS1L, TUBBP2, RP11-90H3.2, ZNF80, RP11-294O2.1, RP1-232L24.4, LSM12, PMCH, AC003989.3,
DLX5, MLANA, CASQ2, CTD-2061E19.1, RIOX1, CPN1, DHPS, TUSC1, ERGIC3, FAM24B, DNM1P51, FLVCR1, SRP9P1, ADK, RP11-974F13.1, RP11-173A6.2, GAPDHP40, ATP5PB, RPL7P6, TPI1P1, CA3, NPM1P11, RP13-585F24.1, UBIAD1, HMGB1P1,
COX8A, RPL12P8, ENO1P1, PSMB4, EEF1A1P25, AC078899.4, PCDHGA12, POLR2G, ELAVL4, RP11-175P13.3, RRM2B, EEF1A1P16, NUAK2, RPL7P23, RP11-333E13.4, MDH2, CD300LB, DEFB121, FIG4, OR8B9P, SNRPD2, AC074117.13, TUBBP1, UBB, ZNF208,
AC009313.2, WDR83OS, RP11-643G16.4, TADA1, PARPBP, ZNF2, H3-3B, PSMG2, EEF1A1P8, RP11-460G11.2, CEP15, RPL21P28, AC008074.1, RP11-393I2.2, RP11-64C12.3, PMS2P6, FASTKD5, AC092638.2, LPIN2, ERP44, DRG1, RPS11P5, LAMTOR4, TMEM156, ILF2,
PMS2P11, NDUFA11, RPA2, SSR2, AC005251.3, TUBG1, POLR2I, SLED1, RP4-756H11.5, SERPING1, CSE1L, GEMIN7, AIPL1, C6orf163, EEF1A1P6, TERF2, VPS29, OR7E149P, PSMB5, RP11-761B3.1, SLC25A5P2, RP3-486I3.4, NPC2, ZNF597, RPL21P134,
PMCHL2, TMEM14A, MCM7, CASP2, H3P6, RP11-339A7.1, RBBP5, EMC7, ACTG1P15, COX6A1, POLR1C, THOC1, PIH1D2, RP4-791K14.2, APMAP, TIMCCP1, RP11-113D6.10, CBX1P1, SENP8, IZUMO1, SLITRK2, RP11-343H5.4, AC006077.4, FBXW10, C3orf70,
KCNAB3, SAR1B, BANF1, RP3-492P14.2, PRDX2, CTD-2192J16.15, PSMA6, LSM5, RP11-449I17.9, RP11-48B14.1, OR51V1, THAP9, PMS2P7, EEF1A1P15, CSRP2, TEX28, SLC30A10, RP11-68E19.1, GS1-124K5.2, CERS5, CDH12P2, CIAO2B, DOK2, RPL7AP66, MPPED2,
NDUFV2, TAF6L, TNFRSF6B, AC073135.8, CICP6, GCOM1, LYSMD1, ITGB1BP1, POLR2J, NOS2P3, TUBA1A, ADPGK, RP5-1174J21.2, CCDC157, CR1, PSMC5, RP11-61D1.3, GINS2, CUTA, MB21D2, TXLNA, ZNF407, CBX1P5, MRPL48, KRT20,
RPL4P5, FUT2, POP5, MYL6B, CDK5, HMGB1P47, RP11-386M24.5, GPC6, UQCRC1, RP11-849F2.7, FBXO4, SPAG16, ZNF266, GNG5B, CTD-2179L22.1, FAM106DP, RP11-286N22.8, LRRC19, RP11-628J14.1, POM121B, ROMO1, CRIPT, ADAMTS19, MLLT11, SUMO1,
CRISPLD2, ACTG1P14, ATP5PF, RP11-32B5.2, LGSN, SET, HNRNPA1P14, RP11-100N21.1, CDC123, ZFP42, RPS3, MOS, HSP90AB3P, PSMD11, SCIN, ATP5F1B, CHRNB4, RP11-231I13.2, COX7A2L, COX4I1, ANKRD20A10P, ATP6V0D2, KLF7, SDHB, PLB1,
PINLYP, JAKMIP2, TP53, NOP10, IGF1R, RHEX, VWA5B1, EEF1A1P12, DNAJA1, IAH1, TMEM40, C14orf39, ATP5PO, SSX9P, KRT18P37, VMA12, RP11-490K7.4, SPDYE9, PDE6D, IGFL2, NCMAP, NFIB, RHOXF2B, RHBG, RP11-403I13.4

Transcription factor: ZNF32 (zinc finger protein 32)
